PRSS45P (Homo sapiens): relations recorded in curated interaction databases

PRSS45P interacts with AMY1A (BioGRID) [PMID 33961781]; AMY1B (BioGRID) [PMID 33961781]; AMY1C (BioGRID) [PMID 33961781]; BIRC6 (BioGRID) [PMID 26186194]; CCDC183 (IntAct/BioGRID) [PMID 28514442, 33961781]; CFTR (IntAct) [PMID 35156780]; FAM76B (BioGRID) [PMID 33961781]; UBAC1 (IntAct/BioGRID) [PMID 26186194, 28514442, 33961781].